Organism: Escherichia coli K-12
Source: Gene Ontology annotations
Aspect: biological process
Evidence codes: IBA biological aspect of ancestor; IDA direct assay; IEA electronic annotation; IEP expression pattern; IMP mutant phenotype; NAS non-traceable author statement

Genes annotated directly (59):
- ClpB95: acts upstream of or within, IMP PMID:2066329 | involved in, IEA
- ibpA: acts upstream of or within, IMP PMID:12055295; IEP PMID:8349564
- ybeY (endoribonuclease YbeY): acts upstream of or within, IEP PMID:16818608; IMP PMID:19181801
- rpoZ (RNA polymerase subunit omega): involved in, NAS PMID:6387714
- hslR: acts upstream of or within, IEP PMID:8349564
- rpoD (RNA polymerase sigma factor RpoD): acts upstream of or within, IEP PMID:8349564
- hflX (ribosome rescue factor HflX): acts upstream of or within, IMP PMID:26458047; IEP PMID:8349564
- hslU (ATPase component of the HslVU protease): acts upstream of or within, IEP PMID:8349564
- rhlE (ATP-dependent RNA helicase RhlE): acts upstream of or within, IMP PMID:24580753
- clpP (ATP-dependent Clp protease proteolytic subunit): acts upstream of or within, IEP PMID:8349564
- eutD (phosphate acetyltransferase EutD): acts upstream of or within, IMP PMID:24580753
- yajL (protein/nucleic acid deglycase 3): acts upstream of or within, IMP PMID:24580753
- tig (trigger factor): acts upstream of or within, IMP PMID:24580753
- dnaK (chaperone protein DnaK): involved in, IDA PMID:7023474; IDA PMID:7900997; IEP PMID:8349564
- dtd (D-aminoacyl-tRNA deacylase): acts upstream of or within, IMP PMID:24580753
- sodA (superoxide dismutase (Mn)): acts upstream of or within, IMP PMID:7768839
- lon (Lon protease): acts upstream of or within, IEP PMID:8349564
- dnaJ (chaperone protein DnaJ): acts upstream of or within, IMP PMID:2144273; IEP PMID:8349564 | involved in, IEA
- rpoH (RNA polymerase sigma factor RpoH): acts upstream of or within, IEP PMID:3306410; IEP PMID:6380765; IMP PMID:6387714; IEP PMID:7038687 | involved in, NAS PMID:6387714; IEA
- pnp (polynucleotide phosphorylase): acts upstream of or within, IMP PMID:24580753
- yoeB (ribosome-dependent mRNA interferase toxin YoeB): acts upstream of or within, IEP PMID:26147890; IMP PMID:26147890
- degP (periplasmic serine endoprotease DegP): acts upstream of or within, IMP PMID:2537822; IMP PMID:7557477
- yhbO (protein/nucleic acid deglycase 2): acts upstream of or within, IMP PMID:17933887
- pspA (phage shock protein A): acts upstream of or within, IEP PMID:8349564
- dsbB (protein thiol:quinone oxidoreductase DsbB): acts upstream of or within, IMP PMID:24580753
- Hsp33: acts upstream of or within, IEP PMID:8349564
- hflK (regulator of FtsH protease): acts upstream of or within, IEP PMID:8349564
- moaA (GTP 3',8'-cyclase): acts upstream of or within, IMP PMID:24580753
- ibpB: acts upstream of or within, IMP PMID:12055295; IEP PMID:8349564
- hspQ: involved in, IEA
- rpoB (RNA polymerase subunit beta): involved in, NAS PMID:6387714
- lsrR (DNA-binding transcriptional repressor LsrR): acts upstream of or within, IMP PMID:24580753
- nudF (ADP-sugar pyrophosphatase): acts upstream of or within, IMP PMID:24580753
- slyD (FKBP-type peptidyl-prolyl cis-trans isomerase SlyD): acts upstream of or within, IEP PMID:17971396
- rpoA (RNA polymerase subunit alpha): involved in, NAS PMID:6387714
- ldhA (D-lactate dehydrogenase): acts upstream of or within, IEP PMID:15757896; IEP PMID:8349564
- rpoC (RNA polymerase subunit beta'): involved in, NAS PMID:6387714
- clpS (specificity factor for ClpA-ClpP chaperone-protease complex): acts upstream of or within, IMP PMID:24580753
- mngR (DNA-binding transcriptional repressor MngR): acts upstream of or within, IMP PMID:24580753
- ssuD (FMNH2-dependent alkanesulfonate monooxygenase): acts upstream of or within, IMP PMID:24580753
- grpE (nucleotide exchange factor GrpE): acts upstream of or within, IDA PMID:11084044; IEP PMID:8349564
- hslJ (lipoprotein implicated in Novobiocin resistance): acts upstream of or within, IEP PMID:8349564
- marR (DNA-binding transcriptional repressor MarR): acts upstream of or within, IMP PMID:24580753
- yfcA (putative transporter YfcA): acts upstream of or within, IMP PMID:24580753
- gloB (hydroxyacylglutathione hydrolase GloB): acts upstream of or within, IMP PMID:24580753
- hflC (regulator of FtsH protease): acts upstream of or within, IEP PMID:8349564
- ttdB (L(+)-tartrate dehydratase subunit beta): acts upstream of or within, IMP PMID:24580753
- oppA (oligopeptide ABC transporter periplasmic binding protein): acts upstream of or within, IMP PMID:24580753
- letA (intermembrane transport protein LetA): acts upstream of or within, IMP PMID:24580753
- hflD (lysogenization regulator): acts upstream of or within, IEP PMID:8349564
- groS (cochaperonin GroES): acts upstream of or within, IEP PMID:8349564
- pncB (nicotinate phosphoribosyltransferase): acts upstream of or within, IMP PMID:24580753
- groL (chaperonin GroEL): acts upstream of or within, IEP PMID:8349564 | involved in, IBA
- patZ (peptidyl-lysine N-acetyltransferase): acts upstream of or within, IMP PMID:21703240
- htpG (chaperone protein HtpG): acts upstream of or within, IEP PMID:8349564 | involved in, IBA
- yccX (acylphosphatase): acts upstream of or within, IMP PMID:24580753
- hslV (peptidase component of the HslVU protease): acts upstream of or within, IEP PMID:8349564
- bipA (50S ribosomal subunit assembly factor BipA): acts upstream of or within, IMP PMID:24580753
- pykF (pyruvate kinase 1): acts upstream of or within, IMP PMID:24580753

Shown not to apply (1):
- yjaZ (protein YjaZ): acts upstream of or within, IDA PMID:16980444

Complexes and other annotated entities (1):
- DNA-directed RNA polymerase holoenzyme complex, SigmaH variant: involved in, NAS PMID:6387714

Further genes annotated to more specific terms (11):
- clpA (ATP-dependent Clp protease ATP-binding subunit ClpA)
- cspC (transcription antiterminator and regulator of mRNA stability CspC)
- GndA
- lfgB (CP4-57 prophage protease)
- loiP (metalloprotease LoiP)
- lysU (lysyl-tRNA synthetase)
- miaA (tRNA dimethylallyltransferase)
- phoU (negative regulator of the pho regulon)
- ybeD (DUF493 domain-containing protein YbeD)
- yggE (DUF541 domain-containing protein YggE)
- yobF (DUF2527 domain-containing protein YobF)

GO term: response to heat
Any process that results in a change in state or activity of a cell or an organism (in terms of movement, secretion, enzyme production, gene expression, etc.) as a result of a heat stimulus, a temperature stimulus above the optimal temperature for that organism.
Identifier: GO:0009408
Parent terms: is a response to stress; is a response to temperature stimulus
Child terms with annotated genes: cellular response to heat (16)
